PMC6945546 F1
Homo sapiens, Enrichr library PFOCR Pathways 2023

Study: PMC6945546
Set type: genes read from a pathway figure of a published paper
Resource: https://pfocr.wikipathways.org/

Genes (9):
ACVRL1, BMP10, BMPR2, ENG, GDF2, SMAD1, SMAD4, SMAD5, SMAD9
